Gene set: Lymphocyte:Peripheral Blood
Species: Homo sapiens
Database: Enrichr library CellMarker Augmented 2021
Set type: marker genes of a cell type
Resource: http://biocc.hrbmu.edu.cn/CellMarker/

Genes (99):
- ADORA3 (adenosine A3 receptor)
- AIF1 (allograft inflammatory factor 1)
- AOAH (acyloxyacyl hydrolase)
- APOBR (apolipoprotein B receptor)
- ARHGAP9 (Rho GTPase activating protein 9)
- BIN2 (bridging integrator 2)
- BTK (Bruton tyrosine kinase)
- C11orf21 (chromosome 11 open reading frame 21)
- C3AR1 (complement C3a receptor 1)
- CCL23 (C-C motif chemokine ligand 23)
- CCR1 (C-C motif chemokine receptor 1)
- CCR2 (C-C motif chemokine receptor 2)
- CCRL2 (C-C motif chemokine receptor like 2)
- CD244 (CD244 molecule)
- CD300A (CD300a molecule)
- CD300C (CD300c molecule)
- CD300LB (CD300 molecule like family member b)
- CD300LF (CD300 molecule like family member f)
- CD33 (CD33 molecule)
- CD4 (CD4 molecule)
- CD53 (CD53 molecule)
- CEACAM4 (CEA cell adhesion molecule 4)
- CEBPE (CCAAT enhancer binding protein epsilon)
- CLEC10A (C-type lectin domain containing 10A)
- CLEC12A (C-type lectin domain family 12 member A)
- CSF2RB (colony stimulating factor 2 receptor subunit beta)
- CSF3R (colony stimulating factor 3 receptor)
- CTSG (cathepsin G)
- CTSS (cathepsin S)
- CYTH4 (cytohesin 4)
- DOK2 (docking protein 2)
- FCER1G (Fc epsilon receptor Ig)
- FCGR1CP (Fc gamma receptor Ic, pseudogene)
- FERMT3 (FERM domain containing kindlin 3)
- GAPT (GRB2 binding adaptor protein, transmembrane)
- GMFG (glia maturation factor gamma)
- HCK (HCK proto-oncogene, Src family tyrosine kinase)
- HCST (hematopoietic cell signal transducer)
- HK3 (hexokinase 3)
- IKZF1 (IKAROS family zinc finger 1)
- IL2RG (interleukin 2 receptor subunit gamma)
- ITGAL (integrin subunit alpha L)
- ITGAM (integrin subunit alpha M)
- ITGAX (integrin subunit alpha X)
- ITGB2 (integrin subunit beta 2)
- JAML (junction adhesion molecule like)
- KCNE3 (potassium voltage-gated channel subfamily E regulatory subunit 3)
- LAIR1 (leukocyte associated immunoglobulin like receptor 1)
- LAPTM5 (lysosomal protein transmembrane 5)
- LCP2 (lymphocyte cytosolic protein 2)
- LGALS9 (galectin 9)
- LILRA1 (leukocyte immunoglobulin like receptor A1)
- LILRB2 (leukocyte immunoglobulin like receptor B2)
- LST1 (leukocyte specific transcript 1)
- LY86 (lymphocyte antigen 86)
- LYZ (lysozyme)
- MCEMP1 (mast cell expressed membrane protein 1)
- MNDA (myeloid cell nuclear differentiation antigen)
- MS4A4A (membrane spanning 4-domains A4A)
- MS4A6A (membrane spanning 4-domains A6A)
- MYO1F (myosin IF)
- MYO1G (myosin IG)
- NCF1C (neutrophil cytosolic factor 1C (pseudogene))
- NCF4 (neutrophil cytosolic factor 4)
- NCKAP1L (NCK associated protein 1 like)
- NFAM1 (NFAT activating protein with ITAM motif 1)
- NKG7 (natural killer cell granule protein 7)
- OSM (oncostatin M)
- P2RX1 (purinergic receptor P2X 1)
- PARVG (parvin gamma)
- PIK3R6 (phosphoinositide-3-kinase regulatory subunit 6)
- PLCB2 (phospholipase C beta 2)
- PLEK (pleckstrin)
- PTPN7 (protein tyrosine phosphatase non-receptor type 7)
- RAB44 (RAB44, member RAS oncogene family)
- RASGRP4 (RAS guanyl releasing protein 4)
- RGS18 (regulator of G protein signaling 18)
- RNASE2 (ribonuclease A family member 2)
- RNASE6 (ribonuclease A family member 6)
- SAMSN1 (SAM domain, SH3 domain and nuclear localization signals 1)
- SASH3 (SAM and SH3 domain containing 3)
- SIGLEC12 (sialic acid binding Ig like lectin 12)
- SIGLEC14 (sialic acid binding Ig like lectin 14)
- SIGLEC17P (sialic acid binding Ig like lectin 17, pseudogene)
- SIGLEC22P (sialic acid binding Ig like lectin 22, pseudogene)
- SIGLEC5 (sialic acid binding Ig like lectin 5)
- SIGLEC6 (sialic acid binding Ig like lectin 6)
- SIGLEC7 (sialic acid binding Ig like lectin 7)
- SIGLEC9 (sialic acid binding Ig like lectin 9)
- SLA (Src like adaptor)
- SNX20 (sorting nexin 20)
- SPI1 (Spi-1 proto-oncogene)
- TBXAS1 (thromboxane A synthase 1)
- TIFAB (TIFA inhibitor)
- TIPE2 (TNF alpha induced protein 8 like 2)
- TMEM150B (transmembrane protein 150B)
- TYROBP (transmembrane immune signaling adaptor TYROBP)
- WAS (WASP actin nucleation promoting factor)
- WDFY4 (WDFY family member 4)
